Organism: Homo sapiens
Source: miEAA, GO Annotations indirect mature

microRNAs (210):
hsa-miR-193b-3p, hsa-miR-215-5p, hsa-miR-371b-3p, hsa-miR-4478, hsa-miR-3191-3p, hsa-miR-190a-3p, hsa-miR-452-5p, hsa-miR-892c-5p, hsa-miR-5003-5p, hsa-miR-7110-5p, hsa-let-7a-5p, hsa-miR-6758-3p, hsa-miR-1321, hsa-miR-26b-5p, hsa-miR-5011-5p, hsa-miR-4693-3p, hsa-miR-4797-5p, hsa-miR-149-5p, hsa-miR-16-5p, hsa-miR-6133, hsa-miR-186-5p, hsa-miR-4650-3p, hsa-miR-892c-3p, hsa-miR-543, hsa-miR-5586-3p,
hsa-miR-15a-5p, hsa-miR-335-5p, hsa-miR-5692a, hsa-miR-3170, hsa-miR-3929, hsa-miR-196a-5p, hsa-miR-6130, hsa-miR-132-3p, hsa-miR-7160-5p, hsa-miR-6769a-5p, hsa-miR-3192-5p, hsa-miR-7848-3p, hsa-miR-5089-5p, hsa-miR-940, hsa-miR-181c-5p, hsa-miR-8072, hsa-miR-214-5p, hsa-miR-6722-3p, hsa-miR-548as-3p, hsa-miR-6784-5p, hsa-miR-32-3p, hsa-miR-6838-3p, hsa-miR-140-3p, hsa-miR-4768-3p, hsa-miR-615-3p,
hsa-miR-4443, hsa-let-7b-5p, hsa-miR-1205, hsa-miR-6855-5p, hsa-miR-4320, hsa-miR-133b, hsa-miR-627-3p, hsa-miR-192-5p, hsa-miR-490-3p, hsa-miR-3689c, hsa-miR-149-3p, hsa-miR-30b-3p, hsa-miR-484, hsa-miR-4456, hsa-miR-219b-3p, hsa-miR-548p, hsa-miR-4766-3p, hsa-miR-6127, hsa-miR-7704, hsa-miR-3678-3p, hsa-miR-571, hsa-miR-302f, hsa-miR-1825, hsa-miR-181b-5p, hsa-miR-324-5p,
hsa-miR-5690, hsa-miR-1249-5p, hsa-miR-2467-3p, hsa-miR-6514-3p, hsa-miR-1-3p, hsa-miR-4313, hsa-miR-15b-5p, hsa-miR-6883-5p, hsa-miR-4510, hsa-miR-424-5p, hsa-miR-631, hsa-miR-6737-5p, hsa-miR-181d-5p, hsa-miR-3119, hsa-miR-31-3p, hsa-miR-654-5p, hsa-miR-1285-5p, hsa-miR-4468, hsa-miR-548ac, hsa-miR-6838-5p, hsa-miR-497-5p, hsa-miR-514b-5p, hsa-miR-512-3p, hsa-miR-1250-3p, hsa-miR-4708-3p,
hsa-miR-6507-3p, hsa-miR-4756-5p, hsa-miR-4451, hsa-miR-1273h-5p, hsa-miR-6799-5p, hsa-miR-122b-3p, hsa-miR-6751-5p, hsa-miR-548bb-3p, hsa-miR-34a-5p, hsa-miR-3960, hsa-miR-3202, hsa-miR-6746-5p, hsa-miR-6785-5p, hsa-miR-671-5p, hsa-miR-21-3p, hsa-miR-3689a-3p, hsa-miR-6754-5p, hsa-miR-6803-5p, hsa-miR-6852-5p, hsa-miR-6808-5p, hsa-miR-505-5p, hsa-miR-24-3p, hsa-miR-4739, hsa-miR-20a-5p, hsa-miR-6819-5p,
hsa-miR-6836-5p, hsa-miR-4769-5p, hsa-miR-3529-5p, hsa-miR-665, hsa-miR-4728-5p, hsa-miR-377-5p, hsa-miR-4534, hsa-miR-7152-3p, hsa-miR-1827, hsa-miR-1909-3p, hsa-miR-6884-5p, hsa-miR-552-5p, hsa-miR-1283, hsa-miR-6502-3p, hsa-miR-615-5p, hsa-miR-92a-2-5p, hsa-miR-1303, hsa-miR-589-3p, hsa-miR-210-3p, hsa-miR-8485, hsa-miR-8082, hsa-miR-548h-3p, hsa-miR-7977, hsa-miR-6771-5p, hsa-miR-6812-5p,
hsa-miR-504-5p, hsa-miR-3065-3p, hsa-miR-379-5p, hsa-miR-6769b-5p, hsa-miR-541-3p, hsa-miR-6835-5p, hsa-miR-6780a-5p, hsa-miR-4693-5p, hsa-miR-4262, hsa-miR-340-5p, hsa-miR-181a-5p, hsa-miR-4654, hsa-miR-6129, hsa-miR-6131, hsa-miR-6832-5p, hsa-miR-548d-3p, hsa-miR-606, hsa-miR-6086, hsa-miR-4722-5p, hsa-miR-3689b-3p, hsa-miR-548z, hsa-miR-6809-5p, hsa-miR-500a-3p, hsa-miR-3613-3p, hsa-miR-7851-3p,
hsa-miR-4524a-3p, hsa-miR-6752-5p, hsa-miR-129-5p, hsa-miR-335-3p, hsa-miR-6515-5p, hsa-miR-486-5p, hsa-miR-195-5p, hsa-miR-7106-5p, hsa-miR-513c-5p, hsa-miR-6842-5p, hsa-miR-17-5p, hsa-miR-3620-3p, hsa-miR-4676-3p, hsa-miR-4270, hsa-miR-3190-3p, hsa-miR-4441, hsa-miR-6132, hsa-miR-4467, hsa-miR-637, hsa-miR-6811-3p, hsa-miR-153-5p, hsa-miR-6893-5p, hsa-miR-339-5p, hsa-let-7d-5p, hsa-miR-6797-5p,
hsa-miR-92a-1-5p, hsa-miR-485-5p, hsa-miR-4533, hsa-miR-6779-5p, hsa-miR-591, hsa-miR-5687, hsa-miR-383-3p, hsa-miR-4649-3p, hsa-miR-5572, hsa-miR-6871-3p

microRNA set: exit from mitosis (GO:0010458)
